Organism: Mus musculus
Source: Gene Ontology annotations
Aspect: biological process
Evidence codes: IDA direct assay; IEA electronic annotation; IMP mutant phenotype; IPI physical interaction; ISO sequence orthology

Genes annotated directly (4):
- Fzd4 (frizzled class receptor 4): involved in, IEA; ISO
- Wnt5a (WNT family member 5A): acts upstream of or within, IMP (occurs in thymocyte; occurs in thymus) PMID:18070933 | involved in, IDA PMID:18174455; IEA; ISO
- Fzd2 (frizzled class receptor 2): involved in, ISO
- Ror2 (receptor tyrosine kinase-like orphan receptor 2): acts upstream of or within, IPI with Wnt5a PMID:12839624; IPI with Fzd2 PMID:12839624

GO term: Wnt signaling pathway, calcium modulating pathway
A type of non-canonical Wnt signaling in which Wnt binding to its receptor on the surface of a target cell leads to an increase in intracellular calcium and activation of protein kinase C (PKC).
Identifier: GO:0007223
Synonyms: Wnt receptor signaling pathway, calcium modulating pathway; Wnt-activated signaling pathway, calcium modulating pathway
Parent terms: is a non-canonical Wnt signaling pathway
